NONHSAG008242
Homo sapiens, miEAA, NPInter mature

microRNAs (106):
- hsa-miR-493-5p
- hsa-miR-665
- hsa-miR-216a-3p
- hsa-miR-199a-5p
- hsa-miR-378e
- hsa-miR-6884-5p
- hsa-miR-503-3p
- hsa-miR-15b-5p
- hsa-miR-18a-3p
- hsa-miR-10a-3p
- hsa-miR-877-3p
- hsa-miR-23a-3p
- hsa-miR-199b-5p
- hsa-miR-23c
- hsa-miR-874-3p
- hsa-miR-30b-3p
- hsa-miR-378f
- hsa-miR-33b-3p
- hsa-miR-125b-5p
- hsa-miR-193b-3p
- hsa-miR-218-1-3p
- hsa-miR-670-5p
- hsa-miR-301b-3p
- hsa-miR-96-5p
- hsa-miR-454-3p
- hsa-miR-4295
- hsa-miR-422a
- hsa-miR-301a-3p
- hsa-miR-320c
- hsa-miR-373-3p
- hsa-miR-378c
- hsa-miR-296-3p
- hsa-miR-23b-3p
- hsa-miR-21-3p
- hsa-miR-520a-5p
- hsa-miR-149-3p
- hsa-miR-320d
- hsa-miR-378i
- hsa-miR-520e-3p
- hsa-miR-489-3p
- hsa-miR-30e-3p
- hsa-miR-125a-3p
- hsa-miR-10b-3p
- hsa-miR-425-5p
- hsa-miR-1271-3p
- hsa-miR-520c-3p
- hsa-miR-3129-5p
- hsa-miR-370-3p
- hsa-miR-18b-5p
- hsa-miR-16-1-3p
- hsa-miR-6504-3p
- hsa-miR-372-3p
- hsa-miR-302a-3p
- hsa-miR-491-3p
- hsa-miR-33a-3p
- hsa-miR-130b-3p
- hsa-miR-520b-3p
- hsa-miR-378h
- hsa-miR-378a-5p
- hsa-miR-378b
- hsa-miR-34a-3p
- hsa-miR-3064-3p
- hsa-miR-381-3p
- hsa-miR-320b
- hsa-miR-140-3p
- hsa-miR-34c-5p
- hsa-miR-7-2-3p
- hsa-miR-499a-3p
- hsa-miR-367-3p
- hsa-miR-433-3p
- hsa-miR-1249-3p
- hsa-miR-378d
- hsa-miR-300
- hsa-miR-6893-3p
- hsa-miR-4735-5p
- hsa-miR-495-3p
- hsa-miR-302e
- hsa-miR-424-5p
- hsa-miR-542-3p
- hsa-miR-497-3p
- hsa-miR-335-3p
- hsa-miR-212-5p
- hsa-miR-3666
- hsa-miR-106b-3p
- hsa-miR-187-3p
- hsa-miR-379-3p
- hsa-miR-302d-3p
- hsa-miR-485-3p
- hsa-miR-129-5p
- hsa-miR-223-3p
- hsa-miR-302b-3p
- hsa-miR-590-3p
- hsa-miR-195-3p
- hsa-miR-30d-3p
- hsa-miR-152-3p
- hsa-miR-338-3p
- hsa-miR-5688
- hsa-miR-144-3p
- hsa-miR-221-3p
- hsa-miR-520d-5p
- hsa-miR-205-5p
- hsa-miR-4319
- hsa-miR-130a-3p
- hsa-miR-330-3p
- hsa-miR-6835-3p
- hsa-miR-182-3p
